sulfuric ester hydrolase activity
Sus scrofa, Gene Ontology annotations

Catalysis of the reaction: RSO-R' + H2O = RSOOH + R'H. This reaction is the hydrolysis of a sulfuric ester bond, an ester formed from sulfuric acid, O=SO(OH)2.

Identifier: GO:0008484
Synonyms: sulfatase activity; sulphuric ester hydrolase activity
Parent terms: is a hydrolase activity, acting on ester bonds
Child terms with annotated genes: arylsulfatase activity (11); cerebroside-sulfatase activity (1); iduronate-2-sulfatase activity (1); N-acetylglucosamine-6-sulfatase activity (3); glucuronate-2-sulfatase activity (1); N-sulfoglucosamine-3-sulfatase activity (1); N-acetylgalactosamine-6-sulfatase activity (1)
Aspect: molecular function
Evidence codes: IBA biological aspect of ancestor; IEA electronic annotation

Genes annotated directly (2):
- ARSI (arylsulfatase family member I): enables, IEA; IBA
- ARSJ (arylsulfatase family member J): enables, IEA; IBA

Genes annotated directly: enables, IEA (7):
SULF2, SGSH, ARSB, GNS, SULF1, IDS, GALNS

Further genes annotated to more specific terms (8):
- LOC100624032 (arylsulfatase D)
- A0A287AGF2
- ARSK (arylsulfatase family member K)
- A0A287AUI6
- ARSG (arylsulfatase G)
- A0A5G2QXL0
- ARSA (arylsulfatase A)
- I3LRN8
